STAT3 messenger RNA (STAT3 mRNA)
Therapeutic Target Database, clinical trial target

Gene: STAT3
Synonyms: Transcription factor STAT3 (mRNA); Stat3 (mRNA); Signal transducer and activator of transcription 3 (mRNA); Acute-phase response factor (mRNA); APRF (mRNA)
Class: mRNA target
Function: Once activated, recruits coactivators, such as NCOA1 or MED1, to the promoter region of the target gene. May mediate cellular responses to activated FGFR1, FGFR2, FGFR3 and FGFR4. Binds to the interleukin-6 (IL-6)-responsive elements identified in the promoters of various acute-phase protein genes. Activated by IL31 through IL31RA. Acts as a regulator of inflammatory response by regulating differentiation of naive CD4(+) T-cells into T-helper Th17 or regulatory T-cells (Treg): deacetylation and oxidation of lysine residues by LOXL3, leads to disrupt STAT3 dimerization and inhibit its transcription activity. Involved in cell cycle regulation by inducing the expression of key genes for the progression from G1 to S phase, such as CCND1. Mediates the effects of LEP on melanocortin production, body energy homeostasis and lactation. May play an apoptotic role by transctivating BIRC5 expression under LEP activation. Cytoplasmic STAT3 represses macroautophagy by inhibiting EIF2AK2/PKR activity. Plays a crucial role in basal beta cell functions, such as regulation of insulin secretion. Signal transducer and transcription activator that mediates cellular responses to interleukins, KITLG/SCF, LEP and other growth factors.

Drugs by highest clinical status
Phase 1/2: ISIS-STAT3
Phase 1: C188-9 (inhibitor)
Investigative: ISIS 113187; ISIS 113176; ISIS 113209; ISIS 113210; ISIS 17148; ISIS 17152
